miR-653-5p
Homo sapiens, TargetScan Human 7.2

Method: predicted from conserved seed matches in 3' UTRs; 8mer sites are usually the strongest, then 7mer-m8 and 7mer-A1

Predicted targets whose best site is 7mer-a1 (41):
- SPG11 (SPG11 vesicle trafficking associated, spatacsin)
- KLF10 (KLF transcription factor 10)
- SCGB1D2 (secretoglobin family 1D member 2)
- PTPRG (protein tyrosine phosphatase receptor type G)
- SMTNL2 (smoothelin like 2)
- CAMK1D (calcium/calmodulin dependent protein kinase ID)
- ATP6V0E1 (ATPase H+ transporting V0 subunit e1)
- RPL31 (ribosomal protein L31)
- BAMBI (BMP and activin membrane bound inhibitor)
- LRRTM3 (leucine rich repeat transmembrane neuronal 3)
- PRKAB1 (protein kinase AMP-activated non-catalytic subunit beta 1)
- SH3PXD2B (SH3 and PX domains 2B)
- KPNA6 (karyopherin subunit alpha 6)
- MYLK (myosin light chain kinase)
- ST13 (ST13 Hsp70 interacting protein)
- SLC17A7 (solute carrier family 17 member 7)
- RBM19 (RNA binding motif protein 19)
- PANK1 (pantothenate kinase 1)
- CNPPD1 (cyclin Pas1/PHO80 domain containing 1)
- KIAA0513 (KIAA0513)
- CENPP (centromere protein P)
- LMCD1 (LIM and cysteine rich domains 1)
- TSC22D2 (TSC22 domain family member 2)
- STIM2 (stromal interaction molecule 2)
- PAX5 (paired box 5)
- SCGB1D1 (secretoglobin family 1D member 1)
- PIANP (PILR alpha associated neural protein)
- CERK (ceramide kinase)
- SP1 (Sp1 transcription factor)
- CCT4 (chaperonin containing TCP1 subunit 4)
- CNKSR3 (CNKSR family member 3)
- LAMC2 (laminin subunit gamma 2)
- LINGO1 (leucine rich repeat and Ig domain containing 1)
- NOL4L (nucleolar protein 4 like)
- NEDD4L (NEDD4 like E3 ubiquitin protein ligase)
- YY1 (YY1 transcription factor)
- CCNG2 (cyclin G2)
- SHISA6 (shisa family member 6)
- ZC3H6 (zinc finger CCCH-type containing 6)
- SIPA1L3 (signal induced proliferation associated 1 like 3)
- PIP4P2 (phosphatidylinositol-4,5-bisphosphate 4-phosphatase 2)

Predicted targets whose best site is 7mer-m8 (317):
ACBD4, ACTR3, ACVR1C, AEBP2, AFG2A, AGFG1, AKIRIN1, AMPD2, ANKRD52, AP5M1, APEX2, APLN, APTX, ARF6, ARHGAP19, ARHGAP5, ARPP19, ATXN1, AVL9, BACH1, BCAP29, BCL2L11, BCORL1, BDNF, BHLHE40,
BMI1, BTAF1, C1orf122, CAMK4, CAST, CC2D2B, CCDC171, CCDC74A, CCND2, CD274, CD3G, CDC37L1, CDC42EP3, CDC6, CDCA2, CDR1, CECR2, CGGBP1, CHD1, CHMP1B, CKS1B, CLASP1, CLOCK, CLVS2, CNOT7,
CNTN3, COMMD3-BMI1, CS, CTNNA2, CUEDC1, CUL4A, CYFIP2, DBR1, DCAF7, DDX18, DENND5B, DENND6A, DHX33, DIRAS2, DLD, DLGAP1, DNAJA2, DNAJB4, DNAJC30, EDC3, EIF1, EIF3A, ELAVL2, ELF1, ELP1,
ENSG00000267618, EPB41L1, EPC2, ETF1, EVI5, F11R, FAM171B, FAM204A, FBXO33, FBXO48, FEM1C, FGF7, FNIP1, FOXD3, FRK, FSTL4, FUNDC2, G3BP1, GATAD2B, GCNA, GDNF, GFPT1, GHR, GLIS3, GPR137C,
GPR161, GRSF1, GTF2E1, GUCY1A2, GVQW3, HAPSTR1, HHIP, HIVEP2, HLF, HMGCS1, HMGN3, HNF4G, HNRNPR, HSPA4L, ID4, IKZF3, IL6ST, ILDR1, IMPA1, IMPACT, INHBB, IQCJ-SCHIP1, IRAK1BP1, IRS1, IRX5,
ITGB3BP, ITGB8, KATNAL1, KCMF1, KIF2A, KLF11, KLF7, KLF9, KLHL6, KPNA1, LAMP5, LCOR, LDLRAP1, LGALSL, LIF, LIN7C, LPP, LRTM2, LUZP2, LZIC, MAPK6, MCF2L, MDM4, MEIS2, METTL9,
MIDEAS, MIMS2, MINDY1, MMGT1, MMP14, MON2, MREG, MRPS14, MSL2, MTDH, MTF1, MUC20, MYO10, MYO6, MYSM1, MYT1L, NAA15, NADK, NCOA2, NFAT5, NFE2L1, NHLH2, NHSL3, NKAP, NKX6-2,
NOCT, NOVA1, NSD1, ONECUT2, OPCML, ORAI3, P4HA1, P4HA2, PAQR5, PBX1, PCIF1, PEX13, PGK1, PHF24, PHF8, PHOX2B, PKNOX1, PLCG2, PLCXD3, PLEKHA2, PLEKHH1, PLEKHM3, POLI, PPIL4, PPP1R12A,
PPP1R3E, PPP2R5E, PRKAB2, PRKCD, PRPF40A, PRRC2B, PSD3, PTCHD1, PYGO1, QTMAN, RAB2B, RAD18, RAD54L2, RANBP10, RAP2B, RBMS1, RCAN2, RDH10, RECK, RFFL, RFX7, RNF152, ROBO2, RPP14, RPRD1A,
RSF1, RTF1, RTN4, S1PR1, SAR1B, SCARB2, SCHIP1, SCN3A, SCYL3, SEL1L, SFPQ, SH3PXD2A, SIK2, SLA2, SLC25A30, SLC25A40, SLC25A51, SLC30A4, SLC35F5, SLC46A3, SLC6A14, SLC8A1, SMAD5, SMARCA1, SMARCA5,
SMCHD1, SNX13, SOAT1, SOBP, SOCS5, SPATS2, SPPL3, SRP19, SRP9, STRIP2, STT3B, STXBP6, SYNCRIP, SYT6, TACC1, TAF4B, TASOR2, TBC1D4, TBC1D5, TCF4, TET3, TEX264, TMEM132B, TMEM135, TMEM170A,
TMEM231, TMEM65, TMEM70, TNFSF15, TNIK, TNS1, TOR1AIP1, TRAPPC13, TRERF1, TRIM44, TRMT9B, TRPS1, TSC22D1, TSHZ2, TULP4, UBAP2L, UBE2J1, UBP1, UBQLN2, UBR2, UHMK1, UNC45B, USB1, USP13, USP27X,
VCAN, VCPIP1, VGLL2, WNK3, WNT2B, XKR9, YBX1, ZBTB10, ZBTB20, ZDHHC20, ZFX, ZMAT2, ZNF207, ZNF281, ZNF292, ZNF770, ZRANB3

Predicted targets whose best site is 8mer (261):
ABR, ACSM3, ACTR8, ACVR2B, ADCK1, AGO1, AK5, ALG14, ANKHD1, ANKRD13C, ANKRD50, ANKRD6, APC, APOOL, ARL11, ARLN, ARMCX2, ASXL2, ASXL3, ATP8A2, B3GALT2, BASP1, BCL7B, BEND6, BMP2K,
BRIP1, BRWD3, C17orf100, C1S, C5orf34, CACNA1C, CADM1, CCNT2, CDH11, CDK12, CDK6, CDKL2, CELF1, CELF2, CEP41, CFTR, CLIC4, CLUH, CNBP, CNOT6, CNR1, COL6A6, COQ8A, CPLX3, CPT1A,
CSGALNACT2, CSRNP3, CUL3, CXCR5, CYSTM1, DAG1, DCBLD2, DHX40, DNASE1L2, DOCK7, DPYSL2, DSE, DSEL, DSG2, EBF1, EEF2K, EFNB2, ELF2, ELL, ELOVL5, EMC2, EML5, EMSY, ENC1, ENPEP,
ENPP1, ENPP5, ENSG00000249773, ERO1B, ESRRG, EXOC6B, FAM217A, FAM241A, FAM91A1, FHOD3, FOXO3, FUT9, GCFC2, GDAP1, GIPC2, GLI3, GNPNAT1, GRIN2A, HCFC2, HGF, HRNR, HS2ST1, HTR4, HYOU1, IGF1,
IGF2BP1, IKZF2, INSM1, JADE2, KCNJ3, KCTD14, KDM5B, KIF5C, KLF8, KLRC4, KMT2A, KMT2D, KRT27, KRT85, LIX1, LMO4, LOC730098, LOX, LRRC3, LRRC34, LRRC4C, MAB21L1, MACC1, MAD2L2, MAF,
MDGA2, MED1, MED14, MGA, MINDY2, MLLT3, MSRB3, MTO1, MTTP, MYL6B, NABP1, NAV1, NCAM2, NCKAP1L, NDUFC2-KCTD14, NEDD9, NEGR1, NEUROD6, NEXMIF, NFIB, NKX6-1, NMNAT2, NR2C2, NRIP3, NRP1,
NUTF2, NXPH2, OSR2, OTUD4, OTUD7B, PABPC1L2B, PABPC5, PALS2, PAX7, PCBD2, PCDH10, PCNP, PDS5A, PGPEP1L, PHYHIPL, PIP4K2B, PLSCR4, POC1B, POU4F1, PPARGC1A, PPFIA3, PPP1CC, PPWD1, PRDM5, PRORP,
PTEN, PTPN11, RABEP1, RAD23B, RAI14, RAPH1, RB1CC1, RBM12, RBM18, RBM24, RBM48, REPS2, REST, RND1, ROCK1, RPS6KA3, RSPO4, RTKN2, SAP18, SARAF, SCYL2, SEMA3A, SENP8, SGMS2, SHLD2,
SHOC2, SHTN1, SLC15A2, SLC22A17, SLC25A25, SLC26A3, SLC35A3, SLC35F1, SLC6A4, SLC7A14, SMIM7, SNTB2, SNW1, SNX2, SOCS6, SOX6, SPATA2, SPCS3, SPTSSA, SRSF10, SS18, ST18, ST3GAL6, ST8SIA4, STAM,
STRN, TACC2, TBC1D8, TBL1X, TENT4B, THRAP3, TIA1, TLK1, TMEM255A, TMTC3, TMX1, TNFSF13B, TOR1A, TRAF3, TRPM3, TSEN34, TTC39C, UBE2Q1, UBN1, UBXN2A, UPF2, URI1, VASH2, VPS37A, WDR26,
XIAP, XPOT, XXYLT1, YEATS2, ZBTB8A, ZDHHC13, ZFHX3, ZFHX4, ZMYM3, ZNF106, ZNF641
